# autosomal dominant limb-girdle muscular dystrophy type 2

Organism: Xenopus tropicalis
Source: Alliance of Genome Resources disease annotations
Evidence codes: IEA electronic annotation

An autosomal dominant limb-girdle muscular dystrophy that has material basis in heterozygous mutation in the TNPO3 gene on chromosome 7q32.

Associated genes (1):
- tnpo3 (transportin 3): implicated via orthology, IEA based on TNPO3 (Hsa), Tnpo-SR (Dme)

Identifier: DOID:0110304
Synonyms: autosomal dominant limb-girdle muscular dystrophy type 1F; LGMD1F; muscular dystrophy limb-girdle type 1F
Parent terms: is a autosomal dominant limb-girdle muscular dystrophy
